Organism: Homo sapiens
Source: Harmonizome dataset Pathway Commons Protein-Protein Interactions
Set type: interacting protein
Association: protein-protein associations from low-throughput or high-throughput protein-protein interaction data
Measurement: association by data aggregation

Genes (9):
- GRK3 (G protein-coupled receptor kinase 3)
- GRK1 (G protein-coupled receptor kinase 1)
- GRK5 (G protein-coupled receptor kinase 5)
- GPRASP2 (G protein-coupled receptor associated sorting protein 2)
- GPRASP1 (G protein-coupled receptor associated sorting protein 1)
- GRK2 (G protein-coupled receptor kinase 2)
- GRK4 (G protein-coupled receptor kinase 4)
- GRK6 (G protein-coupled receptor kinase 6)
- GRK7 (G protein-coupled receptor kinase 7)

Gene list: HRH2
histamine receptor H2. Histamine is a ubiquitous messenger molecule released from mast cells, enterochromaffin-like cells, and neurons. Its various actions are mediated by histamine receptors H1, H2, H3 and H4. Histamine receptor H2 belongs to the family 1 of G protein-coupled receptors. It is an integral membrane protein and stimulates gastric acid secretion. It also regulates gastrointestinal motility and intestinal secretion and is thought to be involved in regulating cell growth and differentiation. Alternatively spliced transcript variants encoding different isoforms have been found for this gene. [provided by RefSeq, Aug 2008] (NCBI Entrez Gene Database, 3274)
Link: http://www.ncbi.nlm.nih.gov/gene/3274
